Disease: Primary infection NOS
Species: Homo sapiens
Database: DisGeNET, all sources
UMLS: C0948192
Class: Disease or Syndrome

Score below 0.1, mostly text-mined (65):
TLR3, IFNA1, IFNA13, IL10, CXCR4, ERVK-32, CCR5, IL18, MBL2, TLR4, CD274, ERVW-1, IL17D, MYDGF, IL27, ERVK-20, ERVK-18, ABCB7, CASP3, CBR1, CD40, CREB1, EGR1, FUT4, GBP1,
GEM, HLA-B, IFNG, IFNR, IL1B, IL2, IL3RA, IL4, IL4R, IL15, IDO1, IRF7, KIR3DL1, LDLR, POU2F1, NECTIN1, PLAAT4, SLC10A1, TRAF3, TSHR, TNFRSF14, NOG, IL27RA, PPP6R2, CORIN,
RBFOX2, RIGI, IL22, CRNKL1, POLE3, ERVK-6, ROBO3, IL33, MRGPRF, SENP8, TRIM69, TICAM1, RUMY2, RUMY1, H3P11
